microRNA: hsa-miR-655-3p
Species: Homo sapiens
Database: ENCORI (starBase), predicted sites supported by Argonaute CLIP-seq

Targets (1469):
LRCH2, C6orf120, EFNA5, SLC12A6, RGS1, KLHL3, WDR82, NRXN1, NAAA, ROR1, THUMPD1, HES1, MARCKS, RNF217, PROX1, DENND4C, USP15, CDCA7, TERF2IP, PDGFA, HIPK3, GPX8, HK1, EHD1, MXD4,
PTPRG, TAF12, PHACTR2, PPP1R12B, CALM1, CHMP1B, LARP4B, SMC4, NOTCH1, WWP1, TOMM5, EIF2S3, DDX21, TULP3, C11orf58, LANCL1, GPAM, CHIC2, HERPUD2, ATAD2, SKIL, CHRM2, ITGB1, TNPO1, TPD52,
PYURF, PHF6, EXOSC6, KDM1B, ATP11B, NUP155, KPNA6, USP31, INO80D, DUSP19, GOLIM4, SLC25A37, SPIRE1, TULP4, SPAST, RAB2A, STRN3, TMEM64, CACUL1, AL139300.1, GPN3, PCLAF, SMC2, PM20D2, FYTTD1,
TMEM209, ZBTB18, PTPRE, MRFAP1L1, EIF4G3, RNMT, TMPRSS3, MRPS14, SMAD3, CNOT2, INS-IGF2, DENND6A, FAM76B, WIPF1, SESN1, COPS8, EMP1, MYH10, COQ10B, TMED10, TRAPPC8, ONECUT2, ATAD1, WDR20, ZBTB8A,
PTBP3, HOOK1, CBR4, LEPROTL1, CHML, GXYLT1, AFG3L2, EIF3F, UFM1, KDR, FAM107B, ZNF260, PPP1R12A, CIT, SLC7A11, PTPN22, CD164, RAI1, ACSL4, MAP9, IREB2, SRP72, ZNF521, RRAGB, IDH1,
ALG10, UBN2, LUC7L3, BLOC1S6, RPRD2, DCP2, TOMM70, MITF, HDHD2, CALM2, SIK2, SKI, TFAM, SLC44A1, NEGR1, LRRC58, B4GALT5, SLTM, HCFC1, TRA2A, CCNG2, LPP, RAD23B, SPRTN, CAPZA1,
NABP1, ECE1, IFT54, ITGAV, SLITRK3, ARL6IP5, LMO4, TMEM59, EXOSC3, FOXF1, RCOR1, TSC22D1, JAZF1, PIGY, OSTM1, CHST3, C4orf46, RNF11, NRIP1, TCF7L2, PLAU, CCDC186, BACE2, SFXN1, LMBRD2,
PHF20L1, LEMD3, ATP6V1G1, ATM, LIMCH1, GATM, PRRX1, TENT5C, CCND1, CCPG1, KCTD10, PLOD2, ZFAND5, ARL2BP, IRS1, SPART, WSB1, SREK1, ZSCAN25, PTPN1, ADH5, HOXA5, SKP1, PHACTR3, NUP58,
SOX18, SUN2, BCL2L2-PABPN1, YWHAG, GSK3B, ST8SIA2, SCML1, RUNX1T1, SLC25A36, ANKIB1, TMEM200C, FHOD1, GABPA, LIFR, GIMAP5, SYT4, AL135905.2, ELK3, GABARAPL2, SF3A1, SPPL3, VTA1, UTP25, INHBA, C8orf76,
SPIN1, KRABD4, MTSS2, SERPINI1, UTY, SCFD1, PDGFRA, PAM, ZC3H4, AMFR, PSMA1, DDX3X, ATP11C, MACC1, KLHL24, PAICS, PNPLA3, FBXO11, LNPEP, PSMD7, USP54, DLC1, VPS13B, FAM114A2, STXBP5,
RANBP6, ARPC5, ATRX, SLC44A5, TMEM132B, DPP4, MAP4, SAMD8, H2AZ2, USP45, SLC6A1, HECTD1, ZDHHC23, ZBED6, AP1AR, TCP1, TCAIM, TMEM50A, WASF3, GINS1, FKBP5, NDFIP2, PRDX3, YIPF4, IRAK2,
PCYOX1, DDIT4, CD2AP, GADD45A, WDR47, RP2, EVI5, ZNF302, BAZ2B, PTPRJ, FUBP3, MYLIP, YTHDF1, GAB1, LRRTM3, ZDHHC7, ECT2, ANXA4, SNX19, EFHD1, SRPK2, MIDEAS, TMED7, SOS1, MAPRE2,
ETS1, TBL1XR1, GABPB1, HEATR5A, LPCAT2, ADGRL2, FBXW7, FIGN, FNBP1L, DST, CPNE8, CDC42EP3, CPD, PTTG1, HOXC4, ZNRF2, USP6NL, NLGN4Y, SELENOF, TXNRD1, THUMPD3, PABIR2, MBNL2, CDK17, SH3BP5,
OCIAD1, SLC6A15, MICALL1, PSIP1, SNRPE, SERINC3, ELOVL5, INSIG2, DIRAS2, TANC1, SYVN1, MFN1, ZDHHC17, GPR137C, NCOA2, SLC4A4, SCAF11, TBC1D9, ZCCHC14, MAP1B, TMEM98, CHMP5, ZFR, BHLHE40, CD81,
ZC3HAV1, PAIP2, MEST, NR5A2, SYDE1, TM4SF1, SNTB2, BMP2, FAM171A1, LRIF1, NIN, TMEM39A, PELI1, MTMR9, PRTG, TMOD3, ANO6, PHF12, ARFGEF2, TAX1BP1, BTBD9, BCLAF1, ATF2, PI15, EP300,
MAP4K3, RSBN1L, IGF2, RDH10, ALDH3A2, TOR1AIP2, DCBLD1, LBR, ZDHHC2, ELOVL7, GOLGA8A, CHL1, TSNAX, MGAT4A, ADD1, C5, ERG, EFNB2, MTMR2, SYNJ1, KDELR3, SEH1L, FRMD6, MMD, ZBTB10,
FOXN2, NRBP1, TBC1D5, ID4, TET3, MEX3B, RC3H2, LARP1, BNIP2, SEC63, CLSPN, RAB29, FBXO45, CHD2, STK38, AKT1, PATZ1, TOMM20, PAIP1, CXCL8, SPATA2, ELMOD2, SON, MPDZ, MTX3,
ETS2, HPS5, GDI2, IPO8, KCTD12, UBP1, SIRT1, HACD2, CUX1, FZD3, NFYB, PDP1, NECTIN4, STOM, GOLGA8B, NCOA3, CD109, COL4A1, HEATR5B, MGAT2, PRNP, WNK1, RPS6KA3, PMAIP1, MIB1,
AGGF1, RNF169, NUBPL, PPP2R5E, NHLRC2, PIKFYVE, CRKL, SOWAHC, TIMMDC1, XYLT1, MARCHF5, ARL6IP1, CDC42, BCL2L2, CEBPB, COPS7A, FKBP1A, RAP2A, RTN1, ZC3H11A, PSMD4, HSPA13, ATP2B1, RAPH1, PAPOLA,
WEE1, TBX5, B3GNT5, UBE2J1, SPAG7, BNIP3, SMAD5, GAS1, EPHA5, PBX3, CHKA, NBR1, ESM1, MYZAP, GTF2A1, SATB1, GLRX5, TFAP2C, PLAGL2, AHR, KMT2E, SNX16, DOCK9, ZNF24, E2F7,
MIER1, SOX4, ANOS1, PRICKLE2, HBS1L, NR3C1, CERS6, DIXDC1, ACSL6, MBTD1, DUS4L-BCAP29, TBC1D12, PPP3CA, RIC1, DDX17, TMTC3, TMX4, MBNL1, EXT1, PNMA8A, CFL2, MTPN, ZC3H12C, NDFIP1, BKGD,
TRIM2, NFAT5, CTDSPL, AC132217.2, EIF4E3, NUP153, B4GAT1, RAB39A, WSB2, SMNDC1, ZNF772, ZNF440, LARP4, CSNK1G3, XPO1, AC012254.2, COL5A2, MSRB3, DMD, DEGS1, RFK, AC098850.3, RMI2, MMS22L, GRIA4,
TNKS2, SUSD5, LMAN1, SNRNP40, CRBN, HS6ST3, MORC3, SHC1, ATXN3, SLC35B4, DENND5B, PIK3C2A, CTBP2, PDCD6-AHRR, ANP32E, CPOX, AFF4, LTBP1, ZBTB6, HNRNPA3, TVP23C, ODF2L, GORASP2, JARID2, SMARCE1,
TRIM45, NPC1, TMEM167A, ABI2, IMPDH1, GM2A, RGMB, TMA16, CLDN12, ATP2B4, DR1, RAB10, AKIRIN2, TGFBR2, CALCR, ELK4, FBXW11, QSER1, TM9SF3, SENP6, CCDC85A, NCOR2, IPO7, CELF2, SMAD9,
RIMOC1, HYCC1, TLN1, XPR1, QKI, FZD4, ESRRG, AC019117.1, ATP8B1, SCML2, TXNIP, SYNGR2, ANKRA2, ZNF618, GOSR2, RICTOR, NSD3, IPMK, FBXO33, ERRFI1, FOXO1, RNFT1, SRSF1, NUDT4, DZIP1,
IER5, ARID3A, PPP1R9A, FNDC3B, CPEB3, GPATCH8, UBE2D3, ALG10B, NEK7, EIF3L, RTF1, MEF2A, RBPMS, RNF2, DNAJB14, PPP6C, FBXO22, NR2F2, TIMM10B, RORA, MLLT10, STARD3, PAQR3, PRMT3, LIN54,
TCP11L2, CLIC4, SASS6, ADM, PLN, CCNYL1, EPM2AIP1, MED13, ZNF512B, GP2, GRM5, BEX4, STARD7, SGCE, RAP2C, ESYT2, RECK, SEC62, UBXN2B, NAP1L5, ARID2, FEZF1, TPCN1, APBB2, ZNF217,
ZNF711, PMEPA1, RHOBTB1, LSAMP, MSN, NF1, SSX2IP, EFR3A, IDI1, ACSL3, UBE2E2, GOLPH3, CCDC112, RHOU, EML4, CNKSR3, PPM1B, SYNJ2BP, BAZ1A, RBPJ, RPS6KB1, TAF7, TAF13, DENR, HK2,
TMEFF2, XPO7, OSBPL10, ARL4D, SP3, ATP13A3, SRSF5, MOCS2, BCL2, SLC20A2, ANK2, NUP43, YWHAZ, TIA1, MINDY2, DHCR7, FNIP1, NUAK1, PPA1, ITGA4, BACH1, CHUK, FAM171B, SLC38A2, DPP8,
KLHL12, NCAPG, FGF2, ERI1, ATP5MC2, IRF4, LIN28B, ZNF770, WASF1, SLC16A1, CYTH3, PFKP, ELOVL6, RO60, HMGA2, TAF1, ARFGEF1, TMEM263, KANK2, ABHD2, SESN3, ZC3H7B, BRWD1, ARHGAP5, TNRC6A,
CCDC144A, SCG3, PLS3, ALDH1A1, TAF3, ACLY, NUDT19, RNF38, SPTSSB, EPB41L2, GPBP1L1, APP, PECAM1, CNR1, ACTC1, SLC35G1, SUV39H2, SOD1, SERP1, WBP4, PDIK1L, SELENOI, THAP2, SPAG1, PREX2,
NFYA, PPFIA2, INPP4A, NAMPT, NCK1, TSPAN7, RFTN1, CRK, ZMYND11, KLF9, BCLAF3, ZCCHC24, NBEA, C1orf52, UGDH, PREPL, ARHGEF17, MTURN, EXOC5, B3GLCT, DNAJC10, LRRC7, PTAR1, CRYBG3, DUSP1,
CLCF1, JMY, ZFAT, GIGYF1, GOLM2, CSE1L, BCL6, SOCS4, VKORC1L1, MCFD2, LGALSL, TSPAN12, RBBP6, NEDD4, PTX3, RAB5A, TNRC6B, TRMT11, UBA6, ADCY6, CLDND1, VEZF1, CPNE3, MRPL19, MAP3K21,
PTP4A1, MAP3K7, WDR45B, PMP2, GNAI1, DCN, FAM135A, SCOC, PPP1CB, VPS13A, MDM4, AHRR, PIM2, BIRC6, LGR5, POLK, LAMP2, TMEM245, PTPN14, DNAJC8, RAB3GAP1, STARD4, CHORDC1, NDUFA1, CNIH1,
ATP2A2, AGO2, FAM168B, PLXNA2, DNAJB9, FBXL16, AMBRA1, AKT3, CD59, CEP120, SLC1A2, ZCCHC2, WDR37, SLC35A1, EI24, RELCH, NT5C2, EPAS1, IKZF2, CAMSAP2, PNRC1, CNEP1R1, KLHL28, NAB1, RFX1,
N4BP2, B4GALT6, RELL1, MYO9A, KCTD2, WLS, OXR1, RCAN1, ASH1L, AC073508.2, RGS5, SMU1, TOB1, TMX3, PRRC2C, NIPBL, TLR4, FAM8A1, ANKRD13C, CTDSPL2, MTFR1, STAC, CDKN1A, TGFBR1, SREK1IP1,
RBM27, PDE7B, LRRC40, STX16, TSC22D2, PDS5B, DEK, CAMLG, CLSTN2, POGLUT2, ANKHD1, SBNO1, SLC25A40, RPRD1A, SIAH1, EPS15, CREG1, C2orf69, DDR2, UFL1, FLT1, CENPK, TRA2B, SH3YL1, MARCKSL1,
SH3PXD2A, TRAK2, CAPRIN2, SGO1, AHDC1, TRIM33, EIF2S2, MAP4K4, RANBP9, RDX, SLAMF7, RPL23, HHIP, GMFB, ABCD3, IPO5, ZBTB5, TAGAP, PIGK, ADRB2, AC018523.2, TXNL4B, C18orf32, AKIRIN1, PCDHB14,
KDM5A, LATS1, ZNF33B, ANLN, HNRNPU, SLC25A5, UHMK1, TVP23B, SLC2A13, NRBP2, TAOK1, NUDT21, KIF5B, ARHGAP20, GLRA3, NRCAM, PANK3, SEL1L, KLF2, MKLN1, PITPNC1, MYO5A, PPM1A, STYX, NOVA1,
TMEM65, CHD6, KLF13, SLC39A6, TRPS1, WDFY1, PDE4B, NCOA4, NUP50, ARID4A, NUMBL, GNL3, YTHDC2, ATXN1L, LYSMD3, PTPN9, IMPACT, SRF, PKIA, CCNE2, LCOR, CDC50A, FAR1, HS2ST1, UGCG,
ZRANB2, CARD11, PTPN12, EIF4A2, NANP, BCL2L11, CCDC117, HEG1, HAPSTR1, NUCKS1, LETMD1, RREB1, GET1, GPATCH2L, MON2, KMT2A, DYRK1A, LRRC8A, RSF1, RRP15, FNIP2, PABPN1, GSPT1, ABCA1, XRCC5,
POU2F1, AEBP2, SLC35F5, FEZ2, CLDN1, TMEM9B, JMJD1C, SLK, RAPGEFL1, ZNF281, ZFAND6, TMEM170A, SLC39A14, CASK, NIPA1, CNTNAP2, SCARB2, SHROOM2, DMWD, PDGFC, GPRC5B, AFF3, CXCL6, IRS2, GNL3L,
PCMTD2, STK38L, STAU2, SCAF4, RABGAP1L, OTUD3, UBE2W, XIAP, ZNF37A, AGTPBP1, SETD7, CHSY1, KIF3B, RAB21, SMARCA1, PPP4R3B, TRAPPC10, STRN, DNAJC19, CNBP, JPT2, KIF11, RNF44, LOX, MSMO1,
POF1B, SMIM8, CDK2, MTUS1, KTN1, ABHD10, HLTF, MOB1B, ANTXR2, MRS2, FERMT2, CEP135, TRIM71, CCNY, PUM2, MACF1, SERPINB9, EXOC1, ZEB2, CNRIP1, CGGBP1, FNTB, ACTG1, FAM13C, NOVA2,
PLPP3, RAB11FIP2, SGMS1, YWHAQ, MZT1, CKLF, C5orf15, SNX13, FLRT3, ROCK2, MYCN, ADAM10, MAP3K1, CAP2, GPM6B, BLTP3A, TENT5A, CCNI, SH3RF1, CALU, FUT9, HERC4, KBTBD8, DLG1, PDLIM5,
TYW1, BICC1, MTERF4, SCP2, PNRC2, AP1S3, RSBN1, LMBR1, DHX9, MPHOSPH6, MTAP, RNF111, MATN3, VEGFC, BBX, LDHA, FZD6, DSP, MAP2K4, RASSF5, ANKRD40, RND3, RFX7, SARAF, ADCY9,
SLC4A7, FGFR1OP2, RASSF8, STXBP1, TRAM1, DICER1, NRAS, USP33, CYTH1, CDS2, SNAPC1, DOCK4, RNF103, KITLG, UBFD1, CBFB, ZNF493, UBE2K, MAP1LC3B, NRP1, SFPQ, ZSWIM6, BCAP29, FBLN1, ING2,
ERH, SRSF7, PTGFRN, HS3ST1, PAG1, NFIB, PGM2L1, PCNP, MATR3, TMEM165, ADD3, CPEB2, MOB3B, KLF10, UBE2E3, RAPGEF5, USP46, ZFP14, SSH2, PLEKHA5, BCAT1, FAM162A, RAB8B, PLP1, ELMOD1,
ATP6V1C1, TTL, YES1, MGME1, FCF1, TSPAN13, THAP5, KDSR, XRN1, ZNHIT6, GIMAP1-GIMAP5, TMEM123, EDEM3, HIPK1, ZNF280D, PFN2, SEC23A, LRP1, EIF2AK2, AGPAT3, EIF3J, GABRA4, ABCC9, PPIL4, FSD1L,
MAGT1, KLF7, SCAMP1, GCC2, BICD1, NCEH1, STK4, SERBP1, MAP3K2, HDGFL3, EPB41L5, PIK3R1, MANBAL, PALM2AKAP2, POLR2M, AC068547.1, SHTN1, AK4, PLCG1, TRPM7, SS18L1, TIMP2, STX12, TRIB2, CBX5,
MIMS1, KLC1, YOD1, SOCS5, ZMYM2, GPM6A, ASAP2, TCF4, PNISR, SIRAL1, TRIM23, CHD7, ZDHHC20, ABL2, MAPK1, SLC39A10, FHL1, ALG1, AGFG1, HIGD1A, CADM2, OSBPL9, CCNA2, NONO, MAST4,
ZNF460, EMCN, NUFIP2, MPRIP, MBTPS2, USP25, TMEM135, RBM7, RNF4, RAB11A, NDRG1, TWSG1, PSMD12, HECA, SASH1, BAP1, ACADSB, SERTAD2, KDELR2, USP47, ATP5PD, CSNK1A1, NIPSNAP3A, NECAB1, TPGS2,
ITPRID2, ARL15, CD47, HLF, NEDD4L, TACSTD2, ETF1, NFIL3, GLRB, ETNK1, CLCC1, JUN, SLC30A1, OPA1, HSPH1, FZD5, CIAO1, RB1, SRSF2, ACTR2, AMMECR1L, NFIA, SLAIN2, BATF, VBP1,
CEBPA, PDE1A, PTCH1, MYO10, NKRF, ARPP19, RAC1, SNX1, NPTX1, MACIR, CDH2, RHOJ, TMEM196, CTDSP2, RLIM, GNAI3, EIF1B, MTDH, C5orf24, CREBRF, DLD, AC093884.1, CAND1, CDK19, MOB4,
ZFHX4, MOSMO, KIF3C, SETD2, FAM217B, CPSF2, ANGEL2, MMP16, CDK14, SESTD1, PHC3, AP2A1, SECISBP2L, UNC119B, BMPR2, NADK2, ZNF680, ZFYVE16, ATMIN, ARID5B, MAPRE1, DAB2, SNRK, OLR1, PIP4K2C,
ERAP1, DDIT4L, HMGCR, ARSB, TIFA, CECR2, CREBBP, PJA2, FBXL3, TMEM170B, RBSN, RNF146, FOXC1, TENM3, AGPAT5, RMP64, GJC1, PTBP1, IGF2BP3, RBM24, FAM89A, EIF4B, PALS1, RASA2, SEPTIN10,
TTC33, KLHL42, ZNF91, PDCD6IP, ZNF697, RGS4, RCHY1, HNRNPH3, ADO, TEX261, VHL, CANX, JCAD, C11orf87, SPRED1, SEC24A, GSTA4, YTHDF3, MAP2, USO1, NDUFB5, AGL, RBM26, ZNF148, PPTC7,
PIGW, LIMK1, TXLNG, TRMT112, TRNT1, ZEB1, CLIP1, RAB3GAP2, DGKH, ZMYND8, ARHGAP17, PI4KB, RRAGA, SSB, RBFOX2, SF3A3, FRK, DPY19L1, YEATS4, CD46, RPL38, MON1B, MSANTD4, PLCB1, SOX2,
PEG10, HSDL1, ARL5A, SLC5A3, TCAF1, TMEM181, SLC33A1, SDCBP, TENT4B, NSMCE3, PRDX1, TMEM33, ING3, GOLM1, RAB5B, SURF4, CREBZF, PKD2, AL138752.2
